Disease: alveolar soft part sarcoma
Species: Homo sapiens
Database: Rat Genome Database disease ontology annotations
Description: A soft tissue cancer that is a slow growing tumor of an unknown origin that effects children and effects young adults.
Identifier: DOID:4239
Synonyms: adult alveolar soft part sarcoma; ASPS; childhood alveolar soft part sarcoma; pediatric alveolar soft part sarcoma
Parent terms: is a sarcoma; is a skeletal muscle cancer; is a Muscle Tissue Neoplasms
Evidence codes: EXP inferred from experiment; IAGP association of genotype and phenotype

Genes annotated directly (2):
- RAD21 (RAD21 cohesin complex component): IAGP from ClinVar PMID:25006131
- ASPSCR1 (ASPSCR1 tether for SLC2A4, UBX domain containing): EXP from CTD; IAGP from OMIM
